# ERK7 (mitogen-activated protein kinase 15)

Organism: Homo sapiens
Source: KEA3, The Kinase Library library
Content: substrates predicted from peptide-array kinase motifs

Predicted substrates (725):
AAK1, ABHD11, ABRAXAS2, ACD, ADD3, AFAP1L1, AFAP1L2, AGAP3, AHCTF1, AHDC1, AJM1, AJUBA, AKAP11, AKAP12, AKAP13, AKAP17A, ALPK3, AMBRA1, ANAPC1, ANK2, ANKIB1, ANKLE2, ANKRD11, ANKRD34A, ANO2,
AP5Z1, APC, APC2, ARHGAP22, ARHGAP23, ARHGAP30, ARHGAP33, ARHGAP39, ARHGEF11, ARHGEF12, ARHGEF17, ARHGEF2, ARHGEF40, ARHGEF5, ARID1A, ARID2, ARMCX2, ARRDC1, ASCC2, ASMTL, ASXL2, ATRX, ATXN2, AUTS2, BAHCC1,
BAZ1A, BBC3, BCL11A, BCL11B, BCL6, BCL7C, BCL9L, BCOR, BCR, BEST3, BIN2, BIVM-ERCC5, BLTP3A, BRME1, BRPF1, BRSK1, BRSK2, BTBD10, BUB1B, BUD13, C2CD2L, C2CD3, CABLES1, CAMKK1, CAMKK2,
CAMSAP3, CANX, CARD14, CARD9, CARHSP1, CASKIN1, CBARP, CBLB, CBR1, CBR3, CCDC137, CCDC6, CCDC8, CCDC86, CCDC9, CCNK, CCNL1, CD28, CD36, CDC37L1, CDC5L, CDC6, CDCA3, CDCA5, CDCA7L,
CDK13, CDK5R2, CDK9, CDKN1C, CDR2L, CDT1, CENPT, CEP128, CEP170B, CEP41, CHAMP1, CHD2, CIC, CLCN7, CNKSR1, CNOT12, CORO1A, CORO2A, CPAP, CRACD, CRAMP1, CREBBP, CREBZF, CSNK1D, CSNK1E,
CSTF2, CTNNBL1, CTPS1, CTR9, CYS1, DAB2IP, DAPL1, DAXX, DBP, DCAF1, DCAF15, DCTPP1, DDHD1, DDI2, DDX11, DDX20, DGCR8, DGKQ, DLG5, DLGAP5, DLX6, DMD, DNAJC30, DNM1, DNMBP,
DOCK1, DOK2, DPH1, DPH2, DPM1, DST, DTL, DTNA, DYNC1LI2, EDC4, EEF2K, EEPD1, EHBP1, EHMT2, EIF2A, EIF2B4, EIF4G3, EML4, EMSY, ENDOV, EP300, EPB41, EPB41L5, EPOP, EPS8L3,
ERBIN, ERC1, ERC2, ERCC5, ERF, ESAM, ETV6, EXOC4, EXOC5, EXOSC5, EYA4, FAM110D, FAM161B, FASTKD5, FAT2, FERMT2, FILIP1, FMN1, FMN2, FNIP1, FOXJ2, FOXK1, FOXK2, FOXM1, FOXO1,
FOXQ1, FRMD4A, FRS2, FXR2, FYRD1, FZD6, FZR1, GAK, GAREM2, GAS2L1, GATA4, GATAD2A, GATAD2B, GBF1, GLIS3, GLYR1, GMPS, GPATCH2L, GPKOW, GPR162, GPRIN3, GRB10, GRIP2, GSE1, GSTA1,
GSTA2, GSTA3, GSTP1, GTF3C1, H1-2, HASPIN, HAUS5, HCN2, HDLBP, HECW1, HELB, HELZ2, HEXIM2, HIVEP2, HIVEP3, HJURP, HMOX1, HNRNPA3, HNRNPD, HNRNPF, HNRNPK, HOXB4, HP1BP3, HPS5, HSF1,
HSPA12B, HTRA2, IK, IL1RAP, ILKAP, INCENP, INPPL1, INTS3, IRAK1, IRF3, IRS2, ISCU, ISL2, ITCH, ITPKB, IWS1, JARID2, JMJD1C, JMY, KALRN, KANK1, KANK2, KAZN, KCNH2, KCNJ12,
KCTD14, KCTD2, KCTD8, KDF1, KDM2A, KIAA0408, KIAA1671, KIF1C, KIF26A, KIF26B, KLHDC4, KLRG2, KMT2A, KMT2B, KMT2D, KMT2E, KNOP1, L3MBTL2, LARP1, LARP1B, LBR, LCORL, LDB1, LEMD2, LIG1,
LIMD1, LINS1, LMNB1, LPXN, LRBA, LRP6, LSM11, LSR, LUZP1, MACF1, MADD, MAGEA11, MAP1B, MAP2, MAP2K2, MAP3K11, MAP3K2, MAP3K20, MAP4, MAP7, MAP7D1, MAPK13, MAPKAPK5, MAPT, MAST3,
MATK, MAVS, MBD6, MDC1, MED14, MED25, MED26, MEDAG, MEPCE, MEX3C, MEX3D, MFN1, MGA, MICAL3, MICALL1, MICALL2, MIIP, MINDY1, MIS18BP1, MISP, MKI67, MLLT10, MLXIP, MMACHC, MMP14,
MPLKIP, MRPS5, MRTFB, MS4A1, MSL1, MTA2, MTCL1, MTUS1, MTX1, MYC, MYCBP2, MYH14, MYO1G, MYO9A, MYO9B, MYOF, MYOM1, MYOM2, N4BP3, NAA80, NAB2, NAV1, NCKAP5L, NCOA1, NCOA2,
NCOR1, NCOR2, NECAB2, NEK1, NF1, NFATC1, NFATC2, NFATC2IP, NFATC3, NFATC4, NFIX, NHERF1, NHERF4, NIPBL, NKRF, NKX2-1, NKX2-2, NKX2-4, NONO, NOS2, NOTCH2, NPHP4, NPM1, NREP, NRM,
NSD1, NSD2, NUAK1, NUMA1, NUP107, NUP133, NUP210, NUP35, NUP98, NUTM1, NXF3, OBSCN, ORC1, OTUD5, OXSR1, PACS1, PAK6, PALLD, PALMD, PARD3, PAXX, PBRM1, PBX2, PDE5A, PDLIM2,
PDXDC1, PDZD2, PELP1, PEX3, PGBD3, PGR, PHF10, PHF20, PHF3, PHLDA2, PHLDB1, PHLDB2, PHLPP1, PHOX2A, PHRF1, PKMYT1, PKN2, PLD2, PLEKHA4, PLEKHA7, PLEKHG2, PLEKHG5, PLEKHH1, PLEKHN1, PLEKHS1,
PML, POC5, PODXL, POGZ, POLD1, POLQ, POLR1F, POM121C, PPARGC1B, PPFIA1, PPFIA3, PPFIA4, PPM1D, PPP1R12A, PPP1R13L, PPP1R18, PPP1R1A, PPP2R3A, PPP4R2, PPP4R3B, PPP6R1, PRCC, PRKAA1, PRKAG2, PRKAR2A,
PROSER3, PRR12, PRR14, PRR36, PTGDR2, PTH1R, PTK2, PTPN3, PTPRR, PTPRU, PUM2, PXN, PYGO2, R3HDM1, RAB11FIP1, RAB11FIP4, RAB20, RAB4A, RABEPK, RABGEF1, RAD54L, RAF1, RAI1, RALGPS2, RANBP10,
RANBP2, RANBP9, RAPGEF2, RASAL2, RASAL3, RASGRP1, RASIP1, RB1, RBBP8NL, RBL1, RBL2, RBM15B, RBM33, RBMX2, REXO1, RGL2, RGL3, RGPD5, RGPD6, RGPD8, RIC8A, RIF1, RING1, RITA1, RMI1,
RNF123, RNF214, RNF4, RPAIN, RPAP3, RPS17, RPS6KB1, RPS6KB2, RPS6KC1, RPTOR, RSBN1, RSL1D1, RTKN, RTTN, RUNX3, SAC3D1, SACK1B, SACK1G, SACK1H, SAMD4B, SAPCD2, SCAF1, SCAF11, SCML2, SCRIB,
SENP3, SEPTIN5, SETD1B, SGPP1, SH2B3, SH2D5, SH3PXD2A, SHANK3, SHB, SHROOM1, SHROOM3, SIK3, SIPA1, SIPA1L1, SIPA1L2, SIPA1L3, SKIC2, SLAIN2, SLC12A9, SLX4, SMARCA4, SMARCAL1, SMTN, SNTB1, SOBP,
SORBS1, SORBS3, SOS1, SOWAHB, SP2, SPAG1, SPATA2L, SPDL1, SPEG, SPEN, SPHK2, SPIRE2, SPRY2, SQSTM1, SRCAP, SRP72, SRPRA, SRRM1, SRRM2, SRRM3, SRSF1, SRSF10, SRSF2, SRSF7, SSBP3,
SSBP4, SSH3, SSR1, STAMBPL1, STAT3, STIM2, STK11IP, STMN1, STXBP3, SUPT5H, SUPT6H, SYCE1, SYDE1, SYNPO, SYNPO2L, SYT17, TADA3, TAF4, TANK, TBKBP1, TCOF1, TERF1, TH, THRAP3, TIPIN,
TJP1, TLE1, TLE3, TLE4, TLK2, TMEM245, TMEM94, TMIGD2, TNFRSF1A, TNRC18, TNS1, TNS2, TOP2A, TOR4A, TP53BP1, TPR, TPST2, TRA2B, TRAF1, TRAFD1, TRAM1, TRIM36, TRIM46, TRIO, TRIP10,
TRMT1, TROAP, TRPC6, TSC2, TSC22D4, TSSC4, TTC28, TTN, TUSC1, TUT4, TUT7, TXLNA, U2AF2, UBQLN2, UBR4, UCKL1, UHRF1, ULK1, USP20, USP24, USP28, USP31, USP36, USP42, USP47,
USP6NL, UTP20, VPS37D, WAC, WASHC2A, WASHC2C, WDFY4, WEE1, WIPF1, WIPF3, WIZ, WNK1, WNK3, WRNIP1, WTIP, WWC1, XAF1, XPNPEP1, YIPF1, YIPF6, YLPM1, YTHDC2, ZBTB20, ZBTB8A, ZC3H12A,
ZC3H12D, ZC3H13, ZC3H3, ZC3H7A, ZC3HC1, ZFC3H1, ZFPM1, ZFYVE26, ZMYM3, ZMYND11, ZNF174, ZNF205, ZNF263, ZNF268, ZNF414, ZNF451, ZNF462, ZNF503, ZNF592, ZNF629, ZNF655, ZNF687, ZNF696, ZNF837, ZSWIM8
